Organism: Homo sapiens
Source: Enrichr library Rummagene signatures
Set type: gene sets mined from supplementary tables of open-access papers
Resource: https://rummagene.com/

Labelled down (359):
ABCA7, ABCB4, ABCB9, ABI3BP, ACBD7, ACKR3, ACP3, ACVR2A, ADAM19, ADAMTS6, ADCY1, ADGRB3, AK9, AKAP7, AKR1C1, AKR1C2, AKR1C3, AKR1C4, ANKRD6, ANO5, APOL1, APOL2, APOL3, APOL4, ARHGAP6,
ARMCX2, ASF1B, ASPA, ATF7IP2, ATP2A3, B3GNT7, BBOX1, BDNF, BHLHE22, BMP2, BMP3, CACNA1D, CARD11, CC2D2B, CCDC198, CCL22, CCR4, CCR8, CD109, CD52, CD69, CD93, CDH12, CDH26, CDH8,
CDKN2D, CELF2, CFAP20DC, CHL1, CHST4, CLDN16, CLVS1, COLEC10, CORO1A, COTL1, CPXM2, CRACDL, CROCC, CRYBG1, CSF1, CST3, CTNND2, CTSZ, CTTNBP2, CYSLTR1, DCAF8L1, DCAF8L2, DENND3, DEPTOR, DMRT2,
DNAI3, DSCAM, DUSP10, EDA, EDN1, EMID1, EPB41L4A, ERC1, EYA2, F13A1, FAM135B, FBN2, FCAMR, FCRL2, FCRLA, FGGY, FILIP1, FLRT3, FMO3, FOXN3, FRAT2, FREM2, GABRB2, GARIN1B, GAS2,
GCH1, GLIS3, GNG2, GPM6A, GPR15LG, GRB14, GRIN2B, GRM5, GRPR, GSDME, HCST, HEPH, HK1, HOOK2, HPSE2, HS3ST4, HS6ST3, HUNK, IDH2, IER2, IGSF3, IL12B, IL16, IL19, IL1R1,
IL7R, ILDR2, INHBA, INSM1, ITGAL, IVL, JAM2, JPH4, JSRP1, JUN, JUP, KATNAL2, KCNA2, KCNC2, KCNH5, KCNJ2, KCNN3, KIF5C, KIFBP, KLK1, LAMB3, LAX1, LMO3, LNX1, LRIG1,
LRRC32, LRRC63, LRRC9, LRRIQ1, LRRTM4, LSP1, LUZP2, LY86, LY9, LYPD6B, MACROD2, MALRD1, MAN2B1, MAP3K7CL, MARCHF2, MEGF9, MEX3B, MGST3, MINAR2, MKRN3, MLKL, MMAA, MMP7, MMRN1, MPP1,
MSC, MSL3, MTARC2, MXD3, MYBL1, MYCN, MYLIP, MYO1G, MYO6, MYO7B, MYRFL, MYRIP, N4BP2L1, NAALAD2, NCKAP5, NHSL1, NKAIN2, NLGN1, NPAS3, NRG3, NRP1, NT5E, NTRK2, NUDT18, OBSCN,
OLAH, OPN3, OTOGL, OTULINL, OXLD1, P2RY1, PARM1, PCDH18, PCDH9, PDE1C, PDE4D, PDE5A, PDZRN4, PFKFB4, PGM5, PHLDB2, PIGR, PIK3R6, PILRB, PKHD1, PLA2G4E, POU6F2, PPFIBP2, PPM1M, PPP1R3A,
PREX2, PRICKLE2, PROS1, PTPN14, PTPRB, PTPRM, PTPRQ, PTPRR, PTX3, PVR, RALYL, RASAL3, RGS1, RGS14, RGS22, RGS3, RGS9, RNASEL, RNF128, RNF150, RRAGD, S1PR4, SAMD4A, SASH1, SCIMP,
SCN1A, SDHAF4, SELL, SELP, SEMA3D, SEMA7A, SEPTIN1, SEPTIN10, SERINC2, SERPINB2, SFRP1, SGK1, SH3D19, SHROOM3, SLC10A2, SLC16A10, SLC1A1, SLC25A13, SLC25A21, SLC33A2, SLC37A2, SLC39A13, SLC45A3, SLC4A8, SLC5A12,
SLC9A5, SLCO2B1, SLITRK6, SNX7, SORCS3, SOWAHC, SOX6, SPARC, SPATA16, SPC24, SPTBN4, SSX1, SSX2, SSX2B, SSX3, SSX4, SSX4B, SSX5, SSX6P, SSX7, SSX8P, SSX9P, STAG3, SULF1, SULF2,
SUSD3, SYNPO, SYTL2, TBC1D8B, TBXAS1, TCAF2, TCAF2C, TCEAL3, TCEAL5, TENT5A, TEX19, TEX22, TEX9, TIE1, TIMP4, TIPE1, TLN2, TM7SF2, TMEM266, TMEM38A, TMEM74, TMOD2, TNFRSF19, TNFSF14, TOM1L1,
TRAF3IP3, TRIM29, TRIM71, TSPAN7, TSPAN8, TSPO, TTC39B, TTC9, TUBA4A, TYSND1, UGT2B10, UGT2B11, UGT2B15, UGT2B17, UGT2B28, UGT2B4, UGT2B7, USP51, VASH2, VAV1, VCAN, VSIR, WWTR1, ZBTB18, ZBTB32,
ZC3H6, ZC4H2, ZNF354B, ZNF358, ZNF423, ZNF648, ZNF697, ZNF711, ZNF880

Gene set: PMC9586123-peerj-10-13986-s002.xlsx-DOWN FC 1 5 Cys Vs control-ensID
Study: PMC9586123
